TG(16:1(9Z)/20:4(5Z,8Z,11Z,14Z)/18:3(9Z,12Z,15Z))
Homo sapiens, Harmonizome dataset HMDB Metabolites of Enzymes

Link: http://www.hmdb.ca/metabolites/HMDB48846
Set type: metabolite
Association: protein-metabolite associations by manual literature curation
Measurement: association by literature curation

Genes (34):
APOA1, APOA4, APOA5, APOB, APOC3, APOE, CD36, CEL, CES1, CETP, CPT1A, CPT1B, CPT2, DGAT1, DGAT2, LIPA, LIPC, LIPE, LIPF, LIPG, LPL, MGLL, MOGAT1, MOGAT2, MOGAT3,
MTTP, P4HB, PLB1, PNLIP, PNLIPRP1, PNLIPRP2, PNPLA3, PNPLA4, SLC27A1
